MP_ABNORMAL_LIVER_WEIGHT
Mus musculus, MSigDB 2026.2.Mm, Mammalian Phenotype Ontology

anomaly in the average weight of the bile-secreting exocrine gland

Exact source: MP:0004847

Members (246):
Eif3m, Nono, Lgals3, Fgl1, Slc5a10, Gpr12, Wdfy2, Ilrun, Dusp1, Il1r1, Nos3, Sart1, Ces2a, Hoxc13, Plaat1, Zfp521, Atr, Opa3, Hcfc2, Spin4, Kiss1r, Fads2, Gstz1, Trp53inp1, Pkd2,
Efemp1, Fhip2b, Fnip1, Mettl23, Sox17, Clca2, Kmt2b, Tkt, Bbs2, Npy6r, Fech, Nfe2l2, Rcan2, Spi1, Prep, Mc4r, Tox, Alms1, Tnf, Gpr61, Macroh2a2, Gnmt, Nfic, Ppa1, Cybrd1,
Lta, Rdh1, Prdx5, Selenbp1, Zbed6, Sra1, Mdm2, Aip, Lepr, Osmr, Marveld2, Bag3, Npc1, Ids, Pygl, Abcc2, Gpi1, Gm16364, Zscan10, Nlrp3, Tmem263, Bhmt, Tmem248, Stard10, Met,
Orm2, Gba1, Atp5if1, Crbn, Wdr49, Mat1a, Urah, Gpr45, Xirp2, Angptl3, Slc29a3, Mlxipl, Acot12, Ahr, a, Plaat3, Mgat3, Cldn12, Grb14, Fabp6, Hnf1a, Or12d17, Ldha, Fabp2, Fbxo38,
Sik3, Chst14, Arb2a, Cnot6l, C1qtnf7, Bckdk, Acsl5, Lgr4, Nr1h4, Steap4, Atp6ap2, G0s2, Ncoa6, Fbxl3, Agt, Senp1, Pparg, Gab1, Cyp11b1, Slc13a1, Gpat3, Negr1, Clspn, Dyrk1a, Snord50a,
Kbtbd2, Dnajb9, Babam1, Sertad2, Cxcl14, Mapk8ip1, Arf6, Lrrc8c, Lcn2, Eif6, Hif1an, Zbtb22, Cyp1a1, Hpcal1, Letmd1, Creld2, Fabp5, Ifitm1, Bscl2, Ldlr, Wwox, Igfbp2, Psap, Ndfip1, Igf2bp2,
Gcgr, Mdk, Lipa, Wdr11, Thra, Decr1, Gper1, Ppargc1b, Igfbp3, Bmp5, Ecsit, Stard4, Klf3, Sc5d, Ghr, Mettl6, Abhd6, Mocos, Dnajc15, Whrn, Cyp27a1, Hacl1, Xrcc5, Slc25a24, Abcg5,
Cdk5rap3, Slc39a14, Trp53, Ffar4, Hemgn, Alkbh7, Mecp2, Lgmn, Ncoa3, Drd2, Rap1gds1, Stx2, Serpina12, Acox1, Hgsnat, Lep, Gtf2ird1, 2010003K11Rik, Ccng1, Ccdc3, Notch3, Pik3c2g, Prl, Dedd, Klf6,
Acsm3, Pnlip, Oca2, Txnip, Ptn, Sgms1, Mstn, Ccdc92, Cav1, Mbd5, Iigp1c, Saa3, Akr1b7, Kl, Aida, Grn, Sod2, Fgf21, Agpat2, Ces1d, Gpr101, Pappa2, Dguok, Eif2ak4, Nr1h3,
Jund, Mapk6, G6pc1, Plekhn1, Cyp2c70, Kcnq1ot1, Otc, Mss51, Cdh5, Phkb, Hmgcs2, Pla2g1b, Thoc2, Fgd5, Arnt2, Igf2, Hint2, Lncenc1, Xylt2, Pkhd1, Snord50b
